delta DNA polymerase complex
Gallus gallus, Gene Ontology annotations

A multimeric DNA polymerase enzyme complex which differs in composition amongst species; in humans it is a heterotetramer of four subunits of approximately 125, 50, 68 and 12kDa, while in S. cerevisiae, it has three different subunits which form a heterotrimer, and the active enzyme is a dimer of this heterotrimer. Functions in DNA replication, mismatch repair and excision repair.

Identifier: GO:0043625
Synonyms: delta-DNA polymerase complex
Parent terms: is a DNA polymerase complex; is a nuclear protein-containing complex; part of nuclear replisome
Aspect: cellular component
Evidence codes: IBA biological aspect of ancestor; IEA electronic annotation

Genes annotated directly (3):
- POLD1 (DNA polymerase delta 1, catalytic subunit): part of, IEA
- POLD3 (DNA polymerase delta 3, accessory subunit): part of, IEA; IBA
- POLD4 (DNA polymerase delta 4, accessory subunit): part of, IBA; IEA
